Gene list: PMC7980698-peerj-09-11067-s005.xlsx-Sheet1-Down-regulated Genes
Species: Homo sapiens
Database: Enrichr library Rummagene signatures
Study: PMC7980698
Set type: gene sets mined from supplementary tables of open-access papers
Resource: https://rummagene.com/

Labelled down (111):
HPX, FZD4, CRAT, MASP2, MT1X, HAMP, UGT2B15, AKR1C3, MAT1A, DCXR, HAO2, UPB1, FXYD1, EDNRB, CIDEB, ADH1C, SLC22A7, AKR1C2, KCNN2, CTH, ACOX2, SORBS1, GLS2, H6PD, CD36,
EFHD1, RHOB, HSD17B6, APOF, KLF15, F9, ADHFE1, ZBTB16, TF, FETUB, SAA4, GLYAT, ITIH1, UGT2B11, ADRA1A, CUX2, ANG, CYP4A11, AKR1C4, GSTA5, KNG1, FGA, UGT2B4, UGT2B7, SERPIND1,
GSTA2, RBP4, KCNMA1, MT2A, AMDHD1, GPC6, SLC13A5, SLC25A47, HSD11B1, SDS, C6, PIPOX, C9, PKLR, F12, SPRYD4, SLC25A18, UGT2B28, CYP8B1, UGT2B17, SRD5A2, GNMT, F11, GSTA3, CYP4A22,
INMT, OXT, TTR, KHK, ACSM2B, FABP1, C7, EHHADH, G6PC1, CLDN14, ACSM2A, SLC25A15, APOA5, HGFAC, KCNJ8, SLC22A1, MTTP, SERPINA10, SLC16A2, DPYS, PRODH2, AHSG, ADH1B, GSTA1, AKR1C1,
TAT, UGT2B10, APOC2, GPER1, ADH1A, MTHFD1, CXCL12, SLC10A1, EPAS1, SHMT1, APOC3
